Organism: Homo sapiens
Source: DisGeNET, all sources
Class: Mental or Behavioral Dysfunction

Score 0.3 or more (1):
XBP1

Score 0.1 to 0.3 (25):
- COMT (catechol-O-methyltransferase)
- SLC25A4 (solute carrier family 25 member 4)
- ARVCF (ARVCF delta catenin family member)
- ATP2A2 (ATPase sarcoplasmic/endoplasmic reticulum Ca2+ transporting 2)
- CHRNA7 (cholinergic receptor nicotinic alpha 7 subunit)
- CLCN4 (Cl-/H+ antiporter 4)
- DNMT3A (DNA methyltransferase 3 alpha)
- FLI1 (Fli-1 proto-oncogene, ETS transcription factor)
- GP1BB (glycoprotein Ib platelet subunit beta)
- MECP2 (methyl-CpG binding protein 2)
- POLG (DNA polymerase gamma, catalytic subunit)
- RPS6KA3 (ribosomal protein S6 kinase A3)
- RREB1 (ras responsive element binding protein 1)
- SMPD1 (sphingomyelin phosphodiesterase 1)
- TBX1 (T-box transcription factor 1)
- HIRA (histone cell cycle regulator)
- UFD1 (ubiquitin recognition factor in ER associated degradation 1)
- USP8 (ubiquitin specific peptidase 8)
- SEC24C (SEC24 homolog C, COPII component)
- POLG2 (DNA polymerase gamma 2, accessory subunit)
- RRM2B (ribonucleotide reductase regulatory TP53 inducible subunit M2B)
- TWNK (twinkle mtDNA helicase)
- CDH23 (cadherin related 23)
- FA2H (fatty acid 2-hydroxylase)
- JMJD1C (jumonji domain containing 1C)

Score below 0.1, mostly text-mined (101):
TH, DRD3, MAOA, BDNF, HTR2A, DRD2, DRD4, SLC6A4, PLA2G1B, ERDA1, BRD1, DAO, DDC, DRD1, GABRA5, GRM3, HTR1F, HTR2C, MAFD1, MAFD2, PFKL, S100B, SLC6A3, YWHAZ, DTNBP1,
PLB1, DGKH, MAFD4, MAFD6, TSNAX-DISC1, ADARB1, ADORA1, ADRB2, GRK3, AGT, ANK3, ATP1A3, ATP1B3, CACNA1C, CRH, ACE, DRD5, ERBB4, F2R, GABRB3, GAD1, GNAZ, UTS2R, MCHR1, GRIA3,
GSK3B, NRG1, HTR3A, HTR6, HTR7, IGF1, IMPA2, KCNN3, KCNQ2, NCAM1, P2RX7, PIP4K2A, VAMP2, VAMP7, TCF4, TNF, TPH1, TRPM2, WFS1, NR4A3, SLC14A2, NR1I2, HIP1R, DCLK1, MAGI1,
GPR50, VAMP3, CLOCK, ABCG1, NR1H4, HMGXB4, TOM1, UTS2, CUX2, SYNE1, PRPF6, DISC2, DISC1, GPR78, BFAR, PBRM1, PACC1, SLC52A2, NPL, MCHR2, SHANK3, CHRFAM7A, TPH2, PWAR1, DAOA,
DAOA-AS1

Disease: MAJOR AFFECTIVE DISORDER 7
UMLS: C2700438
